Organism: Xenopus tropicalis
Source: Alliance of Genome Resources disease annotations
Evidence codes: IEA electronic annotation

Associated genes (2):
- huwe1 (HECT, UBA and WWE domain containing E3 ubiquitin protein ligase 1): implicated via orthology, IEA based on TOM1 (Sce)
- syn1 (synapsin I): implicated via orthology, IEA based on SYN1 (Hsa)

Disease: non-syndromic X-linked intellectual disability 50
A non-syndromic X-linked intellectual disability characterized by moderate intellectual disability that has material basis in mutation in a region on chromosome Xp11.3-p11.21.
Identifier: DOID:0112029
Synonyms: INTELLECTUAL DISABILITY, X-LINKED 50; MRX50; XLID50; X-linked intellectual developmental disorder 50; X-linked mental retardation 50
Parent terms: is a non-syndromic X-linked intellectual disability
